GO term: nuclear pore transmembrane ring
Species: Macaca mulatta
Database: Gene Ontology annotations
Description: A subcomplex of the nuclear pore complex (NPC) that spans the nuclear membrane and anchors the NPC to the nuclear envelope. In S. cerevisiae, the transmembrane ring is composed of Pom152p, Pom34p, and Ndc1p. In vertebrates, it is composed of Gp210, Ndc1, and Pom121. Components are arranged in 8-fold symmetrical 'spokes' around the central transport channel. A single 'spoke', can be isolated and is sometime referred to as the Ndc1 complex.
Identifier: GO:0070762
Synonyms: NDC1 complex; NDC1 subcomplex
Parent terms: is a nuclear protein-containing complex; part of nuclear pore
Aspect: cellular component
Evidence codes: IBA biological aspect of ancestor

Genes annotated directly (1):
- NDC1 (NDC1 transmembrane nucleoporin): part of, IBA
